Gene list: embryonic organ development (GO:0048568)
Species: Caenorhabditis elegans
Database: WormEnrichr library GO Biological Process GeneRIF
Set type: genes linked to the term through PubMed papers that mention both

Genes (29):
aff-1, cdc-42, dlg-1, elt-2, elt-7, fos-1, hlh-6, hlh-8, ina-1, lag-1, let-413, mcm-4, nac-1, nac-3, nhr-67, par-3, par-6, pat-2, pha-1, pha-4, rrf-1, sin-3, sma-1, snf-5, unc-3,
vab-1, vab-3, vbh-1, wsp-1
